Organism: Rattus norvegicus
Source: Rat Genome Database disease ontology annotations
Evidence codes: ISO sequence orthology; ISS sequence or structural similarity

Genes annotated directly (1):
- Coasy (Coenzyme A synthase): ISO from OMIM; ISO from ClinVar PMID:17576681; ISS from MouseDO

Disease: neurodegeneration with brain iron accumulation 6
A neurodegeneration with brain iron accumulation that has material basis in autosomal recessive inheritance of mutation in the COASY gene on chromosome 17q21.2.
Identifier: DOID:0110740
Synonyms: COASY protein-associated neurodegeneration; CoPAN; NBIA6; Neurodegeneration with brain iron accumulation due to COASY mutation
Parent terms: is a autosomal recessive disease; is a neurodegeneration with brain iron accumulation
